# dosage compensation by hypoactivation of X chromosome (GO:0042464)

Organism: Caenorhabditis elegans
Source: WormEnrichr library Coexpression Predicted GO Biological Process 2018
Set type: genes predicted for the term from their co-expression with genes already linked to it

Genes (144):
- acin-1 (SAP domain-containing protein)
- alg-2 (Protein argonaute-1)
- apc-11 (Anaphase-promoting complex subunit 11)
- arf-1 (ADP-ribosylation factor 1-like 2)
- asd-1 (RRM domain-containing protein)
- ash-2 (B30.2/SPRY domain-containing protein;Set1/Ash2 histone methyltransferase complex subunit ash-2)
- atg-16.1 (Autophagic-related protein 16.1)
- bra-1 (MYND-type domain-containing protein)
- capg-1 (Condensin complex subunit capg-1)
- cav-1 (Caveolin;Caveolin-1)
- cbp-1 (Protein cbp-1)
- cdc-14 (Tyrosine-protein phosphatase cdc-14)
- cdc-25.2 (M-phase inducer phosphatase;M-phase inducer phosphatase cdc-25.2)
- cdh-4 (Cadherin-4)
- cdk-4 (Cyclin-dependent kinase 4 homolog)
- cdl-1 (Histone RNA hairpin-binding protein)
- cdt-1 (CDT1 Geminin-binding domain-containing protein)
- cec-4 (Chromo domain-containing protein cec-4)
- ced-11 (Protein ced-11)
- ceh-21 (Homeobox protein ceh-21)
- ceh-38 (Homeobox protein ceh-38;One cut domain family member)
- ceh-39 (Homeobox protein ceh-39)
- ceh-43 (Homeobox domain-containing protein;Homeobox protein ceh-43)
- cfz-2 (Frizzled-2)
- chd-3 (Chromodomain-helicase-DNA-binding protein 3 homolog)
- cht-1 (putative endochitinase)
- cnt-2 (Arf-GAP with ANK repeat and PH domain-containing protein cnt-2)
- coh-1 (Rad21/Rec8-like protein C-terminal eukaryotic domain-containing protein;Rad21_Rec8 domain-containing protein)
- ctr-9 (RNA polymerase-associated protein CTR9)
- cul-1 (Cullin-1)
- cya-1 (G2/mitotic-specific cyclin-A1)
- cyb-1 (G2/mitotic-specific cyclin-B1)
- cyd-1 (G1/S-specific cyclin-D)
- dpff-1 (Zinc finger protein dpff-1)
- dpy-22 (Mediator of RNA polymerase II transcription subunit 12)
- dpy-26 (Condensin complex subunit dpy-26)
- dpy-27 (Chromosome condensation protein dpy-27)
- ebax-1 (SWIM-type domain-containing protein)
- efl-1 (E2F/DP family winged-helix DNA-binding domain-containing protein)
- elof-1 (Transcription elongation factor 1 homolog)
- elt-1 (GATA-type domain-containing protein;Transcription factor elt-1)
- emb-5 (Suppressor of Ty 6 homolog)
- epc-1 (Enhancer of polycomb-like protein)
- epg-2 (Ectopic P granules protein 2)
- epg-6 (Ectopic P granules protein 6)
- epg-7 (Autophagy-related protein 11 C-terminal domain-containing protein)
- eya-1 (Protein phosphatase eya-1)
- F33H2.3 (Acidic leucine-rich nuclear phosphoprotein 32-related protein 1)
- F54E7.9 (N-terminal methionine N(alpha)-acetyltransferase NatE)
- flh-3 (FLYWCH transcription factor 3)
- flwr-1 (Calcium channel flower)
- fox-1 (Sex determination protein fox-1)
- gei-4 (BZIP domain-containing protein)
- gfi-3 (Protein gfi-3)
- ham-3 (SWI/SNF chromatin-remodeling accessory subunit 1)
- hcp-6 (Condensin-2 complex subunit hcp-6)
- hel-1 (Spliceosome RNA helicase DDX39B homolog)
- his-72 (Histone H3.3 type 2)
- hlh-2 (Helix-loop-helix protein hlh-2)
- hmg-1.1 (HMG box domain-containing protein)
- hmg-1.2 (High mobility group protein 1.2)
- hrpa-1 (Heterogeneous nuclear ribonucleoprotein A1)
- K05C4.9 (Protein zyg-11 homolog B)
- kle-2 (Condensin-2 complex subunit kle-2)
- let-19 (Mediator of RNA polymerase II transcription subunit 13)
- let-418 (Protein let-418)
- let-526 (ARID domain-containing protein)
- lgg-1 (Protein lgg-1)
- lin-12 (lin-12/Notch intracellular domain)
- lin-15B (Protein lin-15B)
- lin-35 (Retinoblastoma-like protein homolog lin-35)
- lin-53 (putative histone-binding protein lin-53)
- lin-65 (ML domain-containing protein;RING-type domain-containing protein;uncharacterized protein)
- lin-66 (GATA-type domain-containing protein)
- lnp-1 (Endoplasmic reticulum junction formation protein lunapark;Endoplasmic reticulum junction formation protein lunapark-1)
- lsy-12 (Histone acetyltransferase lsy-12)
- lsy-2 (Zinc finger protein lsy-2)
- mab-20 (Semaphorin-2A)
- mag-1 (Protein mago nashi homolog)
- mcm-7 (DNA replication licensing factor MCM7)
- mdt-18 (Mediator of RNA polymerase II transcription subunit 18)
- mec-8 (RRM domain-containing protein)
- mig-14 (Protein wntless homolog)
- mig-2 (Ras-related C3 botulinum toxin substrate 1;Signal recognition particle protein)
- mis-12 (uncharacterized protein)
- mix-1 (Mitotic chromosome and X-chromosome-associated protein mix-1)
- mrg-1 (Mortality factor related protein 1)
- nono-1 (NOPS domain-containing protein;RRM domain-containing protein)
- npp-4 (Nucleoporin p58/p45)
- nrde-3 (Nuclear RNAi defective-3 protein)
- pap-1 (Poly(A) polymerase)
- pbrm-1 (Bromo domain-containing protein;HMG box domain-containing protein)
- pix-1 (SH3 domain-containing protein)
- pkn-1 (protein kinase C)
- pola-1 (DNA polymerase)
- prp-40 (Pre-mRNA-processing factor 40 homolog B;WW domain-containing protein ZK1098.1)
- R04A9.7 (Non-specific serine/threonine protein kinase)
- rnp-3 (RRM domain-containing protein)
- rnp-7 (U1 small nuclear ribonucleoprotein 70 kDa)
- rsp-2 (putative splicing factor, arginine/serine-rich 2)
- rsp-3 (putative splicing factor, arginine/serine-rich 3)
- rsp-4 (putative splicing factor, arginine/serine-rich 4)
- rsp-6 (putative splicing factor, arginine/serine-rich 6)
- sax-3 (Protein sax-3)
- sdc-1 (C2H2-type domain-containing protein;Zinc finger protein sdc-1)
- sdn-1 (Syndecan;putative syndecan)
- sdz-28 (BTB domain-containing protein)
- set-1 (Histone-lysine N-methyltransferase set-1;SET domain-containing protein)
- sex-1 (Steroid hormone receptor family member cnr14)
- sftb-2 (PSP proline-rich domain-containing protein)
- skr-7 (Skp1-related protein)
- sld-5 (DNA replication complex GINS protein SLD5;DNA replication complex GINS protein SLD5 C-terminal domain-containing protein)
- smo-1 (Small ubiquitin-related modifier)
- sms-2 (Phosphatidylcholine:ceramide cholinephosphotransferase 2)
- smu-2 (Smu-2 suppressor of mec-8 and unc-52 protein)
- snfc-5 (SWI/SNF Subunit INI1 DNA binding domain-containing protein)
- snr-1 (Small nuclear ribonucleoprotein Sm D3)
- snr-3 (Sm domain-containing protein;putative small nuclear ribonucleoprotein Sm D1)
- snrp-3 (U1 small nuclear ribonucleoprotein C)
- sop-2 (Polycomb protein sop-2;SAM domain-containing protein)
- spat-3 (E3 ubiquitin-protein ligase RING2 homolog spat-3)
- spdl-1 (Spindly-like protein spdl-1)
- spr-3 (Suppressor of presenilin protein 3)
- sup-36 (SUPpressor)
- swan-1 (WD_REPEATS_REGION domain-containing protein)
- swsn-1 (SANT domain-containing protein;SWI/SNF complex subunit SMARCC2;SWIRM-assoc_1 domain-containing protein)
- sys-1 (Beta-catenin homolog sys-1)
- T24H7.2 (Hypoxia up-regulated protein 1)
- tam-1 (RING-type domain-containing protein)
- tba-1 (Tubulin alpha chain)
- top-1 (DNA topoisomerase 1)
- top-2 (DNA topoisomerase 2 top-2)
- tsp-21 (Tetraspanin-21)
- uaf-2 (RNA-binding protein;Splicing factor U2AF 35 kDa subunit)
- ubc-3 (UBC core domain-containing protein;UBIQUITIN_CONJUGAT_2 domain-containing protein)
- unc-37 (Transcription factor unc-37)
- unc-84 (Nuclear migration and anchoring protein unc-84)
- ung-1 (Uracil-DNA glycosylase)
- wrm-1 (Armadillo repeat-containing protein wrm-1)
- xnp-1 (Transcriptional regulator ATRX homolog)
- Y105C5A.1 (ELM2 domain-containing protein)
- Y53G8AR.9 (C3H1-type domain-containing protein)
- zen-4 (Kinesin-like protein)
- ztf-11 (Zinc finger protein ztf-11)
